Organism: Homo sapiens
Source: TFLink, small- and large-scale evidence

Targets (1):
UPF1

Transcription factor: UPF2 (UPF2 regulator of nonsense mediated mRNA decay)
